Wet voice
Homo sapiens, Human Phenotype Ontology gene annotations

Wet voice is a perceptual vocal quality that is gurgly or liquid sounding and is due to the voice being produced through moisture. It is commonly used as an indicator of penetration and/or aspiration in clinical swallowing assessments and bedside screening tests.

Identifier: HP:6001011
Parent terms: is a Abnormality of the voice

Genes with this phenotype in their diseases (1):
- PABPN1 (poly(A) binding protein nuclear 1): Oculopharyngeal muscular dystrophy (ORPHA:270, frequent)
